Organism: Homo sapiens
Source: miEAA, NPInter mature

microRNAs (25):
hsa-miR-125a-3p hsa-miR-183-3p hsa-miR-217-5p hsa-miR-3117-3p hsa-miR-3179 hsa-miR-3184-5p hsa-miR-3202 hsa-miR-34c-3p hsa-miR-371a-3p hsa-miR-376a-3p hsa-miR-376b-3p hsa-miR-423-3p hsa-miR-424-3p hsa-miR-4271 hsa-miR-4277 hsa-miR-449a hsa-miR-449b-3p hsa-miR-495-3p hsa-miR-512-3p hsa-miR-589-3p hsa-miR-598-3p hsa-miR-744-3p hsa-miR-762 hsa-miR-922 hsa-miR-939-5p

microRNA set: INTS3
